Organism: Rattus norvegicus
Source: Rat Genome Database disease ontology annotations
Evidence codes: ISO sequence orthology

Genes annotated directly (2):
- Hadhb (hydroxyacyl-CoA dehydrogenase trifunctional multienzyme complex subunit beta): ISO from ClinVar PMID:12754706
- Hadha (hydroxyacyl-CoA dehydrogenase trifunctional multienzyme complex subunit alpha): ISO from OMIM; ISO from ClinVar PMID:10352164

Disease: mitochondrial trifunctional protein deficiency 1
A mitochondrial trifunctional protein deficiency that has material basis in homozygous or compound heterozygous mutation in the HADHA gene, the alpha subunit of the mitochondrial trifunctional protein, on chromosome 2p23.3.The mutation affects enzyme activity due to a deficiency in all three catalytic activities of the mitochondrial trifunctional protein.
Identifier: DOID:0070619
Synonyms: MTPD1; trifunctional protein deficiency, type 1
Parent terms: is a mitochondrial trifunctional protein deficiency
